# SB 224289

Organism: Homo sapiens
Source: DGIdb

Targets (12):
- CYP2C19 (cytochrome P450 family 2 subfamily C member 19): DTC
- CYP2C9 (cytochrome P450 family 2 subfamily C member 9): DTC
- CYP2D6 (cytochrome P450 family 2 subfamily D member 6 (gene/pseudogene)): DTC
- HTR1B (5-hydroxytryptamine receptor 1B): inhibitor; GuideToPharmacology
- HTR1D (5-hydroxytryptamine receptor 1D): inhibitor; GuideToPharmacology
- HTR2A (5-hydroxytryptamine receptor 2A): inhibitor; GuideToPharmacology
- HTR2B (5-hydroxytryptamine receptor 2B): inhibitor; GuideToPharmacology
- HTR2C (5-hydroxytryptamine receptor 2C): inhibitor; GuideToPharmacology
- KCNH2 (potassium voltage-gated channel subfamily H member 2): DTC
- MPHOSPH8 (M-phase phosphoprotein 8): DTC
- THPO (thrombopoietin): DTC
- TP53 (tumor protein p53): DTC
